positive regulation of lysosomal membrane permeability
Mus musculus, Gene Ontology annotations

Any process that increases the frequency, rate or extent of the passage or uptake of molecules by the lysosomal membrane.

Identifier: GO:0097214
Synonyms: positive regulation of lysosome membrane permeability
Parent terms: is a regulation of lysosomal membrane permeability; is a positive regulation of membrane permeability
Aspect: biological process
Evidence codes: IEA electronic annotation; ISO sequence orthology

Genes annotated directly (2):
- Hspa8 (heat shock protein family A (Hsp70) member 8): involved in, ISO; IEA
- Laptm5 (lysosomal-associated protein transmembrane 5): involved in, IEA; ISO
